Curated Gene Ontology annotations of one organism
Evidence codes: ISS sequence or structural similarity

host cell cytoplasm (cellular component, GO:0030430)
- Q9DHD6 (Genome polyprotein): located in, ISS

host cell endoplasmic reticulum membrane (cellular component, GO:0044167)
- Q9DHD6: located in, ISS

host cell lipid droplet (cellular component, GO:0044186)
- Q9DHD6: located in, ISS

host cell mitochondrial membrane (cellular component, GO:0044191)
- Q9DHD6: located in, ISS

host cell mitochondrion (cellular component, GO:0033650)
- Q9DHD6: located in, ISS

host cell nucleus (cellular component, GO:0042025)
- Q9DHD6: located in, ISS

host cell plasma membrane (cellular component, GO:0020002)
- Q9DHD6: located in, ISS

ATP hydrolysis activity (molecular function, GO:0016887)
- Q9DHD6: enables, ISS

ribonucleoside triphosphate phosphatase activity (molecular function, GO:0017111)
- Q9DHD6: enables, ISS

Organism: Hepatitis C virus (isolate JPUT971017)
